Cholangitis
Homo sapiens, Enrichr library Jensen DISEASES

Set type: genes associated with a disease
Resource: http://diseases.jensenlab.org/

Genes (17):
CD8A, IL6, SP100, CEACAM5, GGT2P, ALB, ABCB4, CD40LG, NUP210, CD79A, F2, PKHD1, ABCB11, CD4, DLAT, KRT19, GGT1
